Organism: Homo sapiens
Source: DisGeNET, curated associations
Class: Acquired Abnormality

Associated genes (5):
- PARP1 (poly(ADP-ribose) polymerase 1): score 0.30; CTD; 1 papers
- APOE (apolipoprotein E): score 0.30; CTD; 11 papers
- BSG (basigin (Ok blood group)): score 0.30; CTD; 1 papers
- NR1I2 (nuclear receptor subfamily 1 group I member 2): score 0.30; CTD; 1 papers
- NR1H4 (nuclear receptor subfamily 1 group H member 4): score 0.30; CTD; 1 papers

Disease: Fibroatheroma
UMLS: C2936351
